# bile acid binding

Organism: Xenopus tropicalis
Source: Gene Ontology annotations
Aspect: molecular function
Evidence codes: IBA biological aspect of ancestor; IEA electronic annotation

Binding to a bile acid, a steroid carboxylic acids occurring in bile.

Genes annotated directly (1):
- nr1h4 (nuclear receptor subfamily 1 group H member 4): enables, IEA; IBA

Identifier: GO:0032052
Parent terms: is a monocarboxylic acid binding
